# leucyl-tRNA aminoacylation

Organism: Bos taurus
Source: Gene Ontology annotations
Aspect: biological process
Evidence codes: IBA biological aspect of ancestor; IEA electronic annotation

The process of coupling leucine to leucyl-tRNA, catalyzed by leucyl-tRNA synthetase. The leucyl-tRNA synthetase is a class-I synthetase. The activated amino acid is transferred to the 2'-OH group of a leucine-accetping tRNA. The 2'-O-aminoacyl-tRNA will ultimately migrate to the 3' position via transesterification.

Genes annotated directly (2):
- LARS1 (leucyl-tRNA synthetase 1): involved in, IEA; IBA
- LARS2 (leucyl-tRNA synthetase 2, mitochondrial): involved in, IEA; IBA

Identifier: GO:0006429
Parent terms: is a tRNA aminoacylation for protein translation
